D-2-hydroxyglutaric aciduria 1
Xenopus laevis, Alliance of Genome Resources disease annotations

A D-2-hydroxyglutaric aciduria that has material basis in homozygous or compound heterozygous mutation in D2HGDH on 2q37.3.

Identifier: DOID:0111351
Synonyms: D2HGA1; D2HGDH-RELATED CONDITION
Parent terms: is a D-2-hydroxyglutaric aciduria; is a autosomal recessive disease
Evidence codes: IEA electronic annotation

Associated genes (1):
- d2hgdh.S (D-2-hydroxyglutarate dehydrogenase S homeolog): implicated via orthology, IEA based on D2HGDH (Hsa)
